Organism: Homo sapiens
Source: Harmonizome dataset GO Molecular Function Annotations
Set type: molecular function
Association: gene-molecular function associations from curated gene annotations
Measurement: association by literature curation

Genes (29):
NTRK1, EFNB2, SIPA1L1, EFNA2, CDK5, EFNB1, TIAM1, CBL, PIK3CG, SHC1, EFNB3, SDCBP, NTRK2, SRC, NTRK3, EFNA4, CDK5R1, FYN, EPHA7, GRB2, ANKS1B, EFNA3, EFNA1, CHN1, AQP1,
EFNA5, PTPN1, EPHA4, CRK

Gene set: ephrin receptor binding
Interacting selectively and non-covalently with an ephrin receptor. (Gene Ontology, GO_0046875)
Link: http://amigo.geneontology.org/amigo/term/GO:0046875
